Metastatic melanoma
Homo sapiens, DisGeNET, all sources

UMLS: C0278883
Class: Neoplastic Process

Score 0.3 or more (54):
- CDK6 (cyclin dependent kinase 6)
- EPHA4 (EPH receptor A4)
- MAP3K9 (mitogen-activated protein kinase kinase kinase 9)
- PRKD1 (protein kinase D1)
- STK11 (serine/threonine kinase 11)
- BMPR1B (bone morphogenetic protein receptor type 1B)
- EPHA7 (EPH receptor A7)
- EPHA8 (EPH receptor A8)
- EPHB4 (EPH receptor B4)
- FLT4 (fms related receptor tyrosine kinase 4)
- MTOR (mechanistic target of rapamycin kinase)
- FYN (FYN proto-oncogene, Src family tyrosine kinase)
- GUCY2C (guanylate cyclase 2C)
- GUCY2D (guanylate cyclase 2D, retinal)
- ITK (IL2 inducible T cell kinase)
- MAP3K10 (mitogen-activated protein kinase kinase kinase 10)
- ROR1 (ROR family WNT receptor 1)
- PDGFRA (platelet derived growth factor receptor alpha)
- PRKCI (protein kinase C iota)
- PKN1 (protein kinase N1)
- PRKDC (protein kinase, DNA-activated, catalytic subunit)
- PTK2 (protein tyrosine kinase 2)
- RPS6KA2 (ribosomal protein S6 kinase A2)
- MAP2K4 (mitogen-activated protein kinase kinase 4)
- AURKA (aurora kinase A)
- CDKL5 (cyclin dependent kinase like 5)
- TAF1 (TATA-box binding protein associated factor 1)
- TRIO (trio Rho guanine nucleotide exchange factor)
- TTN (titin)
- CAMK1 (calcium/calmodulin dependent protein kinase I)
- DYRK1B (dual specificity tyrosine phosphorylation regulated kinase 1B)
- MAP3K13 (mitogen-activated protein kinase kinase kinase 13)
- ROCK2 (Rho associated coiled-coil containing protein kinase 2)
- ULK2 (unc-51 like autophagy activating kinase 2)
- OXSR1 (oxidative stress responsive kinase 1)
- MAP4K1 (mitogen-activated protein kinase kinase kinase kinase 1)
- STK38 (serine/threonine kinase 38)
- MAST1 (microtubule associated serine/threonine kinase 1)
- PASK (PAS domain containing serine/threonine kinase)
- STK32B (serine/threonine kinase 32B)
- STRADB (STE20 related adaptor beta)
- PAK5 (p21 (RAC1) activated kinase 5)
- SCYL1 (SCY1 like pseudokinase 1)
- ALPK3 (alpha kinase 3)
- WNK4 (WNK lysine deficient protein kinase 4)
- PEAK1 (pseudopodium enriched atypical kinase 1)
- BRSK1 (BR serine/threonine kinase 1)
- TTBK1 (tau tubulin kinase 1)
- ALPK2 (alpha kinase 2)
- GRK7 (G protein-coupled receptor kinase 7)
- SIK1 (salt inducible kinase 1)
- NEK10 (NIMA related kinase 10)
- STK32A (serine/threonine kinase 32A)
- MAP3K15 (mitogen-activated protein kinase kinase kinase 15)

Score 0.1 to 0.3 (15):
- BRAF (B-Raf proto-oncogene, serine/threonine kinase)
- CDKN2A (cyclin dependent kinase inhibitor 2A)
- CTLA4 (cytotoxic T-lymphocyte associated protein 4)
- MLANA (melan-A)
- IL2 (interleukin 2)
- KIT (KIT proto-oncogene, receptor tyrosine kinase)
- NRAS (NRAS proto-oncogene, GTPase)
- PDCD1 (programmed cell death 1)
- MAP2K7 (mitogen-activated protein kinase kinase 7)
- RAF1 (Raf-1 proto-oncogene, serine/threonine kinase)
- PMEL (premelanosome protein)
- TYR (tyrosinase)
- ZHX2 (zinc fingers and homeoboxes 2)
- CD274 (CD274 molecule)
- RTL1 (retrotransposon Gag like 1)

Score below 0.1, mostly text-mined (435):
SMUG1, CTNNB1, PIK3CA, PIK3CB, PIK3CD, PIK3CG, S100B, TP53, CSF2, MAP2K1, PTEN, VEGFA, HLA-DOA, MITF, IL24, IFNG, LGALS3, MC1R, SPP1, TRBV20OR9-2, ETFA, HLA-A, ICAM1, KRAS, MGMT,
MUC1, NT5E, PTGS2, S100A1, LINC00328, LINC01194, AKT1, APAF1, CD40, CCR5, EGFR, ERBB2, F2R, FOXM1, HGF, HIF1A, IL6, CXCL8, IL10, KISS1, MAGEA3, MCAM, MT-CO2, TNF, MIA,
HPSE, FOXP3, HOTAIR, MTCO2P12, ADAR, ATF1, CD44, COX8A, CCN2, E2F1, EPHB2, ERBB3, ETS1, FN1, GLI1, GZMB, IFNA2, IFNB1, IGFBP3, IDO1, KDR, MIF, MMP2, MMP3, NFATC2,
PAEP, PAX3, PIN1, PRKCB, MAPK1, PTK7, SDCBP, SOX2, SOX10, STAT3, STAT5A, TAP1, TFAP2A, THBS1, TIMP1, TWIST1, VDR, WNT5A, BAP1, PROM1, AKAP12, NAMPT, RAPGEF3, IGF2BP1, PHLDA1,
NLRP1, KLRK1, ABCB5, MIR126, MIR150, MIR182, MIR211, KLRC4-KLRK1, H3P10, ACTB, PARP1, AGTR1, CRYBG1, ALDH1A1, ALDH1A3, ALK, XIAP, APRT, FAS, AQP1, ARSA, ASAH1, AXL, B2M, BCL2,
BMI1, BMP2, BMP4, BMP7, CALM1, CALM2, CALM3, CALR, CAMP, CANX, KRIT1, MS4A1, SCARB1, CD40LG, CD47, CD58, CD74, CDK4, CDK9, CDKN2B, CDKN3, CDX2, CHUK, CLU, CCR7,
KLF6, CLDN7, CPOX, ATF2, CRP, CSF1, CSPG4, CTAG1B, CX3CR1, DDX11, DES, HBEGF, EIF1AX, MARK2, ERBB4, ERN1, EYA1, EZH2, F3, FASN, FAT1, FGF2, FOXO3, FLI1, FLII,
FMR1, FPR1, FUT2, FUT8, GAPDH, GNAQ, GOLGA4, GOT1, CXCR3, GPR18, GRM1, GTF2H1, HDAC1, HLA-B, HLA-C, HLA-DQB1, HMOX1, HSPA5, HSPD1, HTC2, IDH1, IDH2, IFNA1, IFNA13, IGF1,
IGFBP7, IL1A, IL1B, IL4, TNFRSF9, IL18, CXCL10, IRF1, ITGA1, ITGA2, ITGA9, ITGAE, CD82, LAG3, LAMP1, LBR, LGALS3BP, VWA5A, M6PR, MAP2, MDM2, MDM4, MAP3K5, RAB8A, MEN1,
MET, MFAP1, MELTF, KITLG, MKI67, MMP1, MMP9, MMP14, CD200, MX1, MYC, NBL1, NCAM1, NFE2L2, NFKB1, NGF, NGFR, NME1, PNP, ROR2, PDE4D, PDGFRB, PDK1, PDK3, SERPINF1,
PGF, PKM, PKP1, PMS2, POMC, POU5F1, PPARG, PPP6C, PRKCA, MAPK3, MAP2K2, RAB5B, RAP1A, RET, RNASE3, RORA, SCD, CCL2, SETMAR, SRSF1, ST3GAL4, SKP2, SLC2A3, SMARCB1, SOX4,
SP1, SPARC, SRPK1, STAT5B, ZEB1, TCF21, TERT, TGFB1, TGM2, TIAM1, TP73, CRISP2, TNFSF4, TYRP1, VIM, VTN, WEE1, WT1, XRCC1, ZBTB16, CXCR4, TFPI2, CDR3, USP9X, CDC7,
DEGS1, PDE5A, NR1I2, ARHGEF7, SQSTM1, CLDN1, OSMR, AURKB, ADGRG1, CD163, COX5A, NCR1, MED23, GDF15, CLOCK, SEMA3E, TM9SF4, KEAP1, NUAK1, HDAC6, GPC6, PLXNC1, TFG, RACK1, LYPLA1,
IFI30, MRPL28, POSTN, KHDRBS1, CD226, SUB1, RIPK3, RAPGEF4, CD160, WDHD1, U2AF2, DKK1, PEG10, PHLPP1, SIRT1, PRAME, SEC14L2, CD2AP, NUP62, PRDX5, CNTNAP2, FOXD3, B3GAT1, INTU, RABGEF1,
DESI1, SGSM3, TRIB2, SETD2, NXT1, PYCARD, RMC1, ASCC1, SLC45A2, DCTN4, MAGEC2, SIRT6, TERF2IP, KRT20, PLEKHA5, ESRP1, PHIP, RPRD1A, ACKR3, CYSLTR2, CD248, SALL4, RAB22A, MIB1, SEMA6A,
HRH4, RNF123, AHNAK, BIRC7, SLC52A2, CAMKMT, NANOG, SCD5, CD276, COL18A1, ARHGAP24, MRI1, SPZ1, HAVCR2, IGSF8, PRRT2, PWAR1, DTX3L, SLC35G1, RASSF6, ASXL1, PRSS55, TMEM31, ZEB1-AS1, CTAG1A,
VAMAS6, EBF3, IL4I1, STPG4, BRAFP1, CELIAC2, AMIGO2, MIR99AHG, CASC15, MIR137, MIR142, MIR155, MIR186, MIR200A, MIR203A, MIR204, MIR205, MIR222, MIR29C, PIWIL3, MIR20B, MIR516A2, POU5F1P3, POU5F1P4, MIR1246,
MIR1260A, MHENCR, LINC00402, COMMD3-BMI1, MICOS10-NBL1, MIR4633, SPRY4-IT1, LOC110806263, H3P9, H3P40
